GO term: valyl-tRNA aminoacylation
Species: Candida tropicalis MYA-3404
Database: Gene Ontology annotations
Description: The process of coupling valine to valyl-tRNA, catalyzed by valyl-tRNA synthetase. The valyl-tRNA synthetase is a class-I synthetase. The activated amino acid is transferred to the 2'-OH group of a valine-accetping tRNA. The 2'-O-aminoacyl-tRNA will ultimately migrate to the 3' position via transesterification.
Identifier: GO:0006438
Parent terms: is a tRNA aminoacylation for protein translation
Aspect: biological process
Evidence codes: IEA electronic annotation

Genes annotated directly (1):
- VAS1 (valine--tRNA ligase): acts upstream of or within, IEA
